GO term: proteasome core complex, beta-subunit complex
Species: Homo sapiens
Database: Gene Ontology annotations
Description: The proteasome core subcomplex that constitutes the two inner rings of the proteasome core complex. An example of this component is found in Mus musculus.
Identifier: GO:0019774
Parent terms: is a protein-containing complex; part of intracellular anatomical structure; part of proteasome core complex
Aspect: cellular component
Evidence codes: IBA biological aspect of ancestor; IEA electronic annotation; ISS sequence or structural similarity

Genes annotated directly (2):
- PSMB1 (proteasome 20S subunit beta 1): part of, ISS
- PSMB3 (proteasome 20S subunit beta 3): part of, IEA; ISS; IBA

Genes annotated directly: part of, ISS; IBA (9):
- PSMB10 (proteasome 20S subunit beta 10)
- PSMB11 (proteasome subunit beta 11)
- PSMB2 (proteasome 20S subunit beta 2)
- PSMB4 (proteasome 20S subunit beta 4)
- PSMB5 (proteasome 20S subunit beta 5)
- PSMB6 (proteasome 20S subunit beta 6)
- PSMB7 (proteasome 20S subunit beta 7)
- PSMB8 (proteasome 20S subunit beta 8)
- PSMB9 (proteasome 20S subunit beta 9)
